Perinatal Anoxic-Ischemic Brain Injury
Homo sapiens, Harmonizome dataset DisGeNET Gene-Disease Associations

Link: https://www.disgenet.org/browser/0/1/0/C0475802
Set type: disease
Association: gene-disease associations curated from genetic association studies
Measurement: genetic association by data aggregation from genome-wide association and other genetic association studies

Genes (7):
- CAT (catalase)
- EPO (erythropoietin)
- GPX1 (glutathione peroxidase 1)
- IL1B (interleukin 1 beta)
- NANOS2 (nanos C2HC-type zinc finger 2)
- NOS2 (nitric oxide synthase 2)
- SOD2 (superoxide dismutase 2)
